Organism: Homo sapiens
Source: miEAA, miRTarBase mature

microRNAs (2):
hsa-miR-106b-5p, hsa-miR-26b-5p

microRNA set: SSX7
